GO term: cartilage development involved in endochondral bone morphogenesis
Species: Danio rerio
Database: Gene Ontology annotations
Description: The process whose specific outcome is the progression of the cartilage that will provide a scaffold for mineralization of endochondral bones.
Identifier: GO:0060351
Parent terms: is a cartilage development; part of endochondral bone morphogenesis
Child terms with annotated genes: chondrocyte differentiation involved in endochondral bone morphogenesis (1); growth plate cartilage development (5)
Aspect: biological process
Evidence codes: IGI genetic interaction; IMP mutant phenotype

Genes annotated directly (3):
- foxd3 (forkhead box D3): acts upstream of or within, IMP PMID:21931719
- jag1b (jagged canonical Notch ligand 1b): acts upstream of or within, IGI with ZFIN:ZDB-GENO-100727-7 PMID:20431122; IMP PMID:20431122
- notch2 (notch receptor 2): acts upstream of or within, IGI with ZFIN:ZDB-GENO-980202-1068, ZFIN:ZDB-MRPHLNO-041207-6 PMID:20431122

Further genes annotated to more specific terms (5):
- rap1b (RAP1B, member of RAS oncogene family)
- chrna1 (cholinergic receptor nicotinic alpha 1 subunit)
- kmt2d (lysine methyltransferase 2D)
- foxe1 (forkhead box E1)
- tsku (tsukushi small leucine rich proteoglycan homolog (Xenopus laevis))
